Organism: Drosophila melanogaster
Source: FlyBase phenotype annotations (phenotypic class, or the anatomical structure affected)

Genes whose perturbation gives this phenotype (29):
- Act88F (Actin 88F): Act88F<E334K> PMID:1851957; Act88F<6> PMID:32614896; Act88F<E364K> PMID:1851957; 3 more
- Actn (alpha actinin): Actn<1> PMID:2112549; Actn<14> PMID:18166658
- bru1 (bruno 1): bru1<M2> PMID:34996845; bru1<M1> (adult stage) PMID:30818081
- CanB2 (Calcineurin B2): CanB2<EP774> PMID:16297904
- CG32121 (uncharacterized protein): tono<2> (adult stage) PMID:39163855; tono<ΔBTB-HA> (P-stage) PMID:39163855; tono<2> (P-stage) PMID:39163855; 2 more
- cher (cheerio): cher<EPSΔ5> (adult stage) PMID:28732005
- Col4a1 (Collagen type IV alpha 1): Col4a1<b-17> (adult stage, heat sensitive) PMID:31623094; Col4a1<DTS-L10> (adult stage, heat sensitive) PMID:31623094; Col4a1<a-30> (adult stage, heat sensitive) PMID:31623094; 5 more
- DAAM (Dishevelled Associated Activator of Morphogenesis): DAAM<Ex68> (late third instar larval stage) PMID:24586196; DAAM<Ex1> PMID:24586196; DAAM<Ex68> (adult stage) PMID:38198522
- fliI (flightless I): fliI<sdby> PMID:2113574
- hoip (hoi-polloi): hoip<1> (embryonic stage) PMID:26293307
- if (inflated): if<SEF> PMID:9539430; if<35> PMID:9539430; if<17> PMID:9539430; 2 more
- Lasp (lasp): Lasp<y41> PMID:25113030; Lasp<1> PMID:25113030
- Mhc (Myosin heavy chain): Mhc<13> PMID:7776366; Mhc<K1728del> (third instar larval stage) PMID:29946036; Mhc<K1728del> (pupal stage) PMID:29946036; 4 more
- Mical (Molecule interacting with CasL): Mical<K1496> PMID:17350233
- Mlc2 (Myosin light chain 2): Mlc2<E38> PMID:19635572
- Pkcdelta (Protein kinase C delta): Pkcδ<e04408> PMID:32753389
- Prm (Paramyosin): Prm<1> PMID:12642615
- Rrp4 (Rrp4): Rrp4<c00021> (adult stage) PMID:31628467
- rt (rotated abdomen): rt<2> (third instar larval stage) PMID:17881734
- sals: sals<f07849> PMID:18061565
- sand (sandman): sand<Δ> (adult stage) PMID:28328397
- Scgdelta (Sarcoglycan delta): Scgδ<840> PMID:17855453
- sls (sallimus): sls<B173> PMID:10934048; sls<C872> PMID:10934048; sls<B68> PMID:10934048; 1 more
- Svip (small VCP interacting protein): Svip<KO> (adult stage) PMID:33479240
- tn (thin): tn<ΔA> (second instar larval stage) PMID:32223900; tn<ΔA> (third instar larval stage) PMID:32223900
- tw (twisted): tw<1> (third instar larval stage) PMID:17881734; tw<unspecified> PMID:20644630
- up (upheld): up<int-4> PMID:6811687; up<2> PMID:2124273; up<Act88F.PM> PMID:15469415; 3 more
- wupA (wings up A): wupA<hdp-5> PMID:6811687; wupA<hdp-2> PMID:6811687; wupA<hdp-2> PMID:1908472
- zip (zipper): zip<2> PMID:11784030

Phenotype: sarcomere
